trunk
Homo sapiens, Harmonizome dataset TISSUES Experimental Tissue Protein Expression Evidence Scores

1: The human or animal body apart from the head and appendages. 2: The thorax of an insect. (BRENDA Tissue and Enzyme Source Ontology, BTO_0001493)

Set type: tissue
Association: protein-tissue associations by integrating evidence from experimental studies
Measurement: association by data aggregation

Genes (1089):
SEC61A1, ENO1, TUBA1B, EEF1A1, RFPL4A, CD24, PRH2, TG, ITGB2, GADD45B, KRT6A, WNT7B, TMSB4X, EEF1G, RPL4, IGHG1, RACK1, FTH1, TUBB, B2M, LLGL1, KRT7, KRT5, POLDIP3, KRT17,
KRT14, SH2D3C, ACTB, MMP1, JUN, MAN2B1, ANXA8L1, UBC, LCP1, PKM, CD8A, GRAP2, ANXA2, DEPP1, TCF7, KMT5A, IL23A, LCK, GRN, FN1, PARP10, GAPDH, RPL23A, VAMP1, CORO1A,
YLPM1, PAX8, CD1E, CD1B, CD1A, CLU, ADGRE5, SEPTIN6, LDHA, VIM, HSP90AB1, RPL10, RSRP1, PRR4, PCK1, PTH, CCND3, HSP90AA1, HSPA8, RPS2, SLC2A3, MYH9, SATB1, GPX3, BEND5,
CALM2, GSDMD, DDIT4, LMBR1L, FTL, AZIN1, PLOD3, SLC25A39, TUBA1C, STOM, DCN, STIP1, UBA52, HSPD1, USP11, PPIA, RELA, SH3GLB2, FOS, KRT6B, KRT6C, DNTT, RPS20, PGK1, CKAP2,
MFSD11, LAIR1, OAZ1, RPL8, RPL9, RPL5, RPL3, TROAP, PHGDH, DHX15, HSPA1A, AQP3, HDAC7, IGFBP7, SRRM2, ATP5F1A, LMNA, KRT4, KRT8, REC8, CDCA7L, SKAP2, DES, NHERF2, SLC40A1,
KRT18, FUS, KPNA2, HSPB1, KARS1, VAPA, QSOX1, SEC11A, MAEA, SLC7A2, UBB, TICAM2, FAM182B, LY6G5B, PTPN7, GSTP1, EIF3L, TMSB15A, ANXA1, NXF1, TRAF3IP3, LPL, SPARC, TPO, IGHA1,
TOMM20, CENPT, GABARAP, SURF4, PRPS1, REPIN1, DBNL, DDX23, GNAS, RNF4, RPS3A, KIF22, PFDN5, ETNK1, ARPP21, SLC3A2, ANKZF1, ATF4, NCKAP1L, IARS1, SLC39A6, RBM5, RBMX, CCT3, HMGA1,
RPL13A, ESRRA, MSN, RPLP1, TTN, MUC5B, RAP2A, MT-ATP8, AFAP1, MARCHF5, SLC25A3, EHD1, PRMT5, MOV10, ACTG1, TRO, NPM1, FGD3, MED24, SEPTIN7, RBM14, MVP, CD5, CD6, CFL1,
AKAP9, NUCLEOLIN, CES1, SHC1, EEF2, NARF, PTPRC, EIF4A1, TLE1, CLDN4, PARK7, TNFRSF1A, COL1A1, ARF1, CD44, ARHGAP9, PRSS16, MIR1244-1, RPL17, RPL13, ADGRG1, LEF1, STK26, GMPR, ID2,
PCK2, C3, PPP1R16A, TEDC1, DDX17, PACSIN2, RPS4X, RPS6, RPS3, RPS8, RPSA, MELTF, SF3B2, ELOVL4, TPT1, MYH2, MYH1, PHF11, FKBP5, RAG2, RAG1, RPL10A, ALDOA, ITGA4, ITGAL,
CRTAP, ERGIC3, SPG21, RPL36AL, TAGLN, PECR, DDIT3, GOLGA8A, ATP5F1C, NPC2, GGA1, PSMB4, VPS13D, TAP1, SELENOF, SLC17A5, RPL12, MTCH1, MCL1, SORBS2, GHITM, RPL17P9, RPL18A, ATP7A, MGP,
CDC42EP4, XRCC6, ELAC2, BACC1, CYFIP2, HLA-B, BEX3, ACTN4, EZR, SERF2, LGMN, ACTR3B, WDR13, SSBP4, ALDH3A1, ANAPC5, MOB4, CALR, TLE5, SH2D1A, CD247, RGS5, RGS1, MRPS6, TRBC1,
TRBC2, BCL2L12, YBX1, NCOA1, FBN1, HNRNPA3, HNRNPA1, CTSB, CTSD, TAGAP, GLUL, RPL7A, CHCHD6, STRAP, SIGLEC14, CNBP, YWHAQ, YWHAE, RPSA2, PPIB, PI3, TXNL1, MXRA7, ITGB7, HNRNPL,
GOLGB1, SNRNP200, MAP7, AARS1, XBP1, UBTF, COPS5, IGF2, DYNLL1, EGR1, TP53I11, COL1A2, EPCAM, DNPEP, HOPX, RPL37A, OCIAD1, KIAA0753, AEBP1, MS4A1, ANP32B, COX6C, BUB1, NUPR1, FOXE1,
HCLS1, KRI1, COQ5, RPS26, RPS24, RPS25, RPS23, RPS21, RPS28, RPS29, TMBIM6, TMBIM1, EMP2, WDR1, SNX32, HSD17B4, PEBP1, SLC29A1, SNURF, SSR2, SSR4, CDH16, MBP, CKAP5, TMED2,
HNRNPK, HNRNPM, HNRNPC, HNRNPF, CD59, GARS1, SH3BGRL, SERINC1, KRAS, EEF1D, RPL6, ACO2, RPL7, JAK1, MCAM, PRKD2, ITM2B, KLF6, VPS52, EDF1, FIS1, NOP53, PCP4, LAPTM4A, MAT2A,
FHL1, S100A11, S100A13, GRK5, IRAG2, UBL5, DKK3, HDAC2, CTNNA1, CERS2, RAP1GAP, ZC3H18, PSAP, PNP, APP, IGFBP4, IGFBP5, TXNIP, CLIC1, PRKACB, H3-5, H3-3A, LRRC41, CITED2, MATN2,
FOXH1, CCM2, H2AZ1, MBOAT7, UNC93B1, ACADVL, PITPNA, MRPS27, MRPS22, ATP5PD, ATP5PO, ATP5F1B, CPE, CPQ, KRT16, KRT13, KRT19, CMTM2, ARHGAP45, KPNA4, FOSB, PDCD4, HDLBP, TMEM59, MGST3,
MGST1, LSR, PRPF8, TMSB10, AGR2, TRIM29, ATXN10, MYL12B, MYL12A, NAP1L1, CANX, SKP1, IFI16, TIMP3, DDX5, SLC7A8, HLA-E, SIL1, ATP5MF, MT1X, MT1H, MT1F, MT1G, MT1A, NAE1,
NOP56, SHMT2, WARS1, KCNJ16, DAZAP2, OGA, H3-4, LAMP2, LAMP1, ASAH1, NONO, TFDP2, EIF3D, CD81, REEP5, ADA2, ARL6IP5, ABCD3, PRKAR1A, VOPP1, MSL3, TKT, NDFIP1, CIB1, SVIL,
PTPN6, BTF3, AGPAT2, CCNI, CAPZB, HMGB1, TGM2, EIF3H, EIF3K, EIF3M, EIF3A, EIF3E, RBM8A, ANXA5, RPL35A, CALD1, NPEPPS, RAB7A, HNRNPH1, DCAF11, UROD, CD109, PLS3, CIRBP, TBL3,
PDE8B, PRDX5, PRDX3, PRDX1, CD37, SORD, ALDH1A1, MAFK, RHOA, SMC4, TRAF2, ENG, PODN, PVALB, TSHR, TMED10, RBFOX2, TLN1, RNASEK, SDC2, SNRNP70, RPL37, NUMA1, RPL31, IDH3B,
CNDP2, VEGFA, FLOT1, BSDC1, NET1, NDUFB2, RBM39, BSPRY, CYBRD1, P4HB, ZNF263, MYL6, MPP1, ATP5MC2, ATP1A1, ZAP70, RAC1, MID1IP1, JCHAIN, ZFAND3, CORO7, HSP90B1, DIO1, DIO2, HLA-DRB1,
PTK7, AGFG2, UBE2I, H2BC21, HBB, TMEM123, ZC3H7A, EIF1, S100A4, S100A6, SINHCAF, COPZ1, LUM, STX8, KIF23, YY1, CCDC39, PLK1, PLK2, DDOST, HMGN2, MDM2, CD63, ISCU, GANAB,
RAB2A, RAB20, CD74, NQO1, ZNF616, EIF4G2, EIF4G1, TACC2, RPL38, RPL39, RPL36, RPL34, RPL35, RPL32, RPL30, PLPP3, GPI, BSG, SARS1, HERPUD1, TSC22D1, TSC22D3, PPP1R8, POSTN, UBE2H,
NDUFA8, NT5C2, C16orf89, MYD88, UNC45A, SCAF8, RBM6, ALYREF, TRAM1, TGFBI, YWHAZ, CCT7, ASPH, CTNNB1, LBR, LBH, ATP1B1, RPL27A, AKR1C1, SEC61B, CNN1, HEXIM1, TNC, CHGA, GFAP,
EPHX2, RPLP2, RPLP0, NUP210L, CCN2, HADHA, OSBPL5, PHB2, MATR3, MCM7, MCM6, MCM2, SQSTM1, EPC1, FCGBP, VDR, PDZD9, OR10A5, TPD52, AKT2, SRP14, CAPNS1, TM4SF1, HUWE1, TMT1A,
ELMO1, PLXDC1, RAMAC, RAB14, TMEM245, PNMA6A, PDIA6, PDIA4, CD164, AIG1, C4orf46, GCDH, PLIN1, ARPC1A, AKR1C3, CD1C, CELF2, IKBKE, CHAMP1, RPS15A, MRPL41, SLC26A4, SLC26A7, IYD, QRICH1,
CDH1, CDH3, RPL41, MAPRE2, MED20, SEPTIN1, SEPTIN2, YARS1, ALDH4A1, SARAF, TRPS1, SEC23IP, CSRP1, CD99, CD9, TRAP1, CRYAB, LDHB, COX4I1, ATP6V0E1, TUFM, NDRG1, SRSF5, SRSF6, PUF60,
PLVAP, NTRK2, TMA7, AKAP1, NCSTN, ARHGDIB, ARHGDIA, RPL36A, NDUFS5, MICAL3, HINT1, LIPG, FAM170A, ATP6AP2, TENT4A, PPP2R5D, COX7C, RPS13, RPS12, RPS11, RPS10, RPS17, RPS16, RPS15, RPS14,
RPS19, RPS18, PTPRM, EIF4A2, RAB11A, MRFAP1, SNX22, ITK, WASL, IDH3A, DAP, CSDE1, ARF4, CD46, ACTA1, CKM, APMAP, TMSB4XP8, PTP4A2, RPS26P6, SUMO2, CDK2, CDK9, KCNAB2, RPL15,
RPL11, RPL18, RPL19, TOP3A, MORF4L2, SAT1, CENPB, PLEKHA7, PPP2R1A, PGC, NDUFC2, SF3A1, SH3TC1, RANBP6, SLAMF1, CAPRIN1, C12orf57, A2M, FAU, HNRNPA2B1, PCBP2, C1QL3, TRMT1, SPARCL1, TAF8,
CLSTN1, GSN, PABPC1, ID4, ID3, ID1, DMKN, SERBP1, ELOB, PPM1G, CYP2S1, NFKBIA, ITPR3, COPE, DAD1, NPIPB3, RBPMS, IL16, RNF187, CST3, DDX3Y, RPS27A, NDUFV1, DYNLRB1, CCN1,
SELL, TSPAN3, DSTN, FCMR, SCP2, ARMC7, HSPA5, HSPA9, HNRNPDL, SHROOM3, RPN1, RPN2, VASP, SLC25A6, SLC25A5, KIF5C, USP48, RPS7, RPS5, RPS9, RPL29, RPL28, RPL24, RPL27, RPL26,
RPL23, TRIM37, TFF3, GTF2I, CCNL1, JADE2, STX17, STMN3, DUSP1, PDS5B, SPCS2, MYH7, APLP2, WDR83OS, CAPN1, PRRC2C, HBG2, C1GALT1, GPX4, RCAN1, SND1, MYO5B, GBP2, SLC8B1, CALM3,
ODC1, PCNA, SAFB, SAMD4B, ABI1, TIMP1, XRCC5, HLA-A, MMS19, ACTN1, GDI2, GDI1, SLA, NFYC, INTS11, CALCOCO1, CALCOCO2, SLC38A2, NCOA4, TPI1, UBA1, LYZ, IP6K2, NACA, FXR1,
YWHAB, RRM2, RRM1, HLA-DQA1, FDFT1, WBP2, DDX24, DSP, LTA4H, SOD2, ANP32E, OGT, WDR6, COX6A1, OXA1L, OS9, HNRNPU, HNRNPD, GTF3C5, EWSR1, ITM2C, FLNA, PRKCSH, COPS7B, PI4KAP2,
PIK3IP1, PTTG1IP, LRPAP1, BRD2, H3-3B, CSNK1A1, RAP1B, STAT6, SPTBN1, UBE2D3, ME2, ATP5F1E, IGHV1-69, PBXIP1, PEDS1, ARFGEF2, ACTR1A, ECM1, HLA-C, IPO5, RAD21, MGAT1, SUPT7L, FSTL1, AQP1,
MMUT, EIF3C, PTPN1, GPNMB, PSMA2, AKAP8L, EIF3CL, SDHA, CHCHD2P9, ANXA6, TARDBP, FLNB, HNRNPUL1, COPB1, COPB2, SNX17, EEF1B2, TSC2, TPR, SET, C1orf35, PITRM1, HIC1, TPP1, YME1L1,
VCP, CAP1, PTCD3, C1S, TPX2, ACTR3, HMGN1, EFTUD2, MDM4, SREBF1, EVL, WSB1, SHISA5, TRA2B, SDCBP, CSE1L, RBM3, HEXA, LITAF, CCT8, PGAM1, RAF1, STAU1, HP1BP3, PNISR,
KTN1, HIF1A, MARCHF6, LUC7L3, ATG13, MCM5, LASP1, MDH1, ATXN7L3, UGP2, PDIA3, DDX41, JUND, SNORA29, ZNF207, QARS, SERP1, SEPTIN9, MAL2, ELF1, RNF10, UQCRC2, RETSAT, GJA1, TARS1,
PSMA6, SRSF1, SRSF3, SRSF2, CLNS1A, CDK5RAP3, RTCB, ATP6AP1, RBBP7, NARS1, GNAI3, MAP1LC3B, GUSB, AP2M1, SMARCA4, SMARCA5, SGK1, VAT1, RPL14, PCBP1, MARS1, POLD1, CS, NUCB1, ARPC5,
COX8A, SLC35A2, TNPO1, METTL3, ARL8B, TXNRD1, MCM3, COASY, PCCB, DDX3X, CCND1, TAF15, RPL22, COL3A1, SF3B1, STMN1, ELOVL5, BZW1, MAN2C1, EIF4B, USP1, STAT3, MCRIP2, CLK1, DDX39B,
DGKA, CALN1, CD4, SNRPN, CUX1, NPAS2, SYTL1, RBM4, SPDYE3, ATP1A1-AS1, LPCAT3, CCNI2, HSPA1B, POLM
